Phenotype: pectoral fin development
Species: Danio rerio
Database: ZFIN single-gene phenotypes, by affected structure or process
Description: The process whose specific outcome is the progression of the pectoral fin over time, from its formation to the mature structure.
Identifier: GO:0033339
Parent terms: is a fin development; is a limb development
Child terms with annotated genes: pectoral fin morphogenesis (19)
Aspect: biological process

Genes whose perturbation gives this phenotype (24):
- akt2 (AKT serine/threonine kinase 2): (process quality) akt2<ihb505/ihb505> ZDB-PUB-170131-5; (process quality) akt2<ihb504/ihb504> ZDB-PUB-170131-5
- aldh1a2 (aldehyde dehydrogenase 1 family, member A2): (disrupted) WT + MO5-aldh1a2 ZDB-PUB-101018-3
- arl6ip1 (ARL6 interacting reticulophagy regulator 1): (disrupted) sb15Tg + MO1-arl6ip1 ZDB-PUB-090105-14
- cdh2 (cadherin 2, type 1, N-cadherin (neuronal)): (disrupted) WT + MO1-cdh2 + MO2-cdh2 ZDB-PUB-031204-5
- chd2 (chromodomain helicase DNA binding protein 2): (delayed) WT + MO1-chd2 ZDB-PUB-240825-12
- cyp26a1 (cytochrome P450 family 26 subfamily A member 1): (disrupted) cyp26a1<rw716/rw716> ZDB-PUB-110803-10
- dhrs9 (dehydrogenase/reductase 9): (disrupted) WT + MO2-dhrs9 ZDB-PUB-050623-9; (disrupted) WT + MO1-dhrs9 ZDB-PUB-050623-9
- ext2 (exostosin glycosyltransferase 2): (disrupted) ext2<to79c/to79c> ZDB-PUB-970210-21; (arrested) ext2<tw25e/tw25e> ZDB-PUB-000118-15; (disrupted) ext2<tf205/tf205> ZDB-PUB-970210-21; 2 more
- fgf16 (fibroblast growth factor 16): (disrupted) WT + MO1-fgf16 ZDB-PUB-060710-6; (disrupted) TL + MO3-fgf16 + MO4-tp53 ZDB-PUB-141022-4; (disrupted) WT + MO2-fgf16 ZDB-PUB-060710-6; 3 more
- fgf24 (fibroblast growth factor 24): (disrupted) WT + MO2-fgf24 ZDB-PUB-110901-13
- hoxa13a (homeobox A13a): (disrupted) WT + MO1-hoxa13a ZDB-PUB-090227-5
- hoxa13b (homeobox A13b): (disrupted) WT + MO1-hoxa13b ZDB-PUB-090227-5
- lama5 (laminin subunit alpha 5): (disrupted) lama5<m538/m538> (AB) ZDB-PUB-071009-13
- masp1 (MBL associated serine protease 1): (disrupted) AB + MO4-masp1 ZDB-PUB-170305-1; (disrupted) AB + MO4-masp1 + MO4-tp53 ZDB-PUB-170305-1
- osr1 (odd-skipped related transcription factor 1): (disrupted) WT + MO1-osr1 ZDB-PUB-111205-1; (disrupted) WT + MO2-osr1 ZDB-PUB-111205-1
- osr2 (odd-skipped related transciption factor 2): (disrupted) WT + MO2-osr2 ZDB-PUB-111205-1; (disrupted) WT + MO1-osr2 ZDB-PUB-111205-1
- pax1b (paired box 1b): (disrupted) AB + MO1-pax1b + MO2-pax1b ZDB-PUB-140910-7
- pdlim7 (PDZ and LIM domain 7): (disrupted) WT + MO4-pdlim7 ZDB-PUB-101027-1
- pi4k2b (phosphatidylinositol 4-kinase type 2 beta): (disrupted) AB + MO1-pi4k2b ZDB-PUB-131218-4
- shox (shox homeobox): (disrupted) AB/TL + MO3-shox ZDB-PUB-161120-4
- si:ch211-185a18.2 (si:ch211-185a18.2): (process quality) si:ch211-185a18.2<i264/+>; si:ch211-185a18.2<i265>; si:ch211-185a18.2<i262/+> ZDB-PUB-111114-3
- tbx5a (T-box transcription factor 5a): (disrupted) WT + MO1-tbx5a ZDB-PUB-140513-92; (disrupted) tbx5a<m21/m21> ZDB-PUB-130312-12; (disrupted) WT + MO4-tbx5a ZDB-PUB-130312-12
- tbx5b (T-box transcription factor 5b): (disrupted) WT + MO1-tbx5b ZDB-PUB-130312-12; (delayed) WT + MO1-tbx5b ZDB-PUB-140513-92
- zmat2 (zinc finger, matrin-type 2): (disrupted) WT + MO2-zmat2 + MO3-zmat2 ZDB-PUB-200422-26

Further genes annotated to more specific terms (14):
rnf2, med14, pi4kaa, wnt2ba, crbn, bbs1, cul4a, bbs7, fibinb, hand2, mir27a, rerea, smoc1, camk2b2
